Structure: dorsal mesenchymal pad of female
Species: Mus musculus
Database: Alliance of Genome Resources curated wild-type expression
Description: The dorsal mesenchymal pad of female (TS:24-TS:27). Three distinct clusters of condensed mesenchyme, centred on the midline of the pelvic urethra develop in the mesenchymal layer of the pelvic urethra of female and can be seen from TS:24 to birth (TS:27). Subdivided into anterior mesenchymal pad of pelvic urethra, dorsal mesenchymal pad of pelvic urethra and ventral mesenchymal pad of pelvic urethra of female. The mesenchymal pads are located where the prostate buds develop in males and are thought to play a role in prostate differentiation. Female mesenchymal pads are smaller and more elongated than those in the male. The pads are visible in haematoxylin and eosin stained tissue and are marked by certain genes; all 3 pads are marked at E17 by Fgf10 mRNA (also present in non-mesenchymal pad mesenchyme) and Scmh1 mRNA specifically marks the ventral mesenchymal pad of pelvic urethra of male/female.
Identifier: EMAPA:36114
Parent terms: part of mesenchymal pad of pelvic urethra of female
Aspect: anatomical structure

Genes expressed here (1):
- Fgf10 (fibroblast growth factor 10): (TS25, RNA in situ) PMID:21905163
